Organism: Canis lupus familiaris
Source: Gene Ontology annotations
Aspect: cellular component
Evidence codes: IEA electronic annotation

Genes annotated directly: part of, IEA (7):
CFTR, GABRB3, TTYH1, TTYH2, TTYH3, OSTM1, GABRA4

Further genes annotated to more specific terms (3):
- GLRA3 (glycine receptor alpha 3)
- GLRB (glycine receptor beta)
- GLRA1 (glycine receptor alpha 1)

GO term: chloride channel complex
An ion channel complex through which chloride ions pass.
Identifier: GO:0034707
Parent terms: is a monoatomic ion channel complex
Child terms with annotated genes: glycine-gated chloride channel complex (3)
